Organism: Homo sapiens
Source: TFLink, small-scale evidence

Targets (8):
- CXCL8 (C-X-C motif chemokine ligand 8): inferred by curator [TRRUST]; PMID 29087512, 21593445
- ELAVL1 (ELAV like RNA binding protein 1): chromatin immunoprecipitation assay, inferred by curator [GTRD, ReMap, TRRUST]; PMID 15158469, 29087512, 29126285, 27924024
- HIF1A (hypoxia inducible factor 1 subunit alpha): chromatin immunoprecipitation assay, inferred by curator [GTRD, ReMap, TRRUST]; PMID 29087512, 29126285, 27924024, 19962963
- IL2 (interleukin 2): inferred by curator [TRRUST]; PMID 15634918, 29087512
- IL6 (interleukin 6): inferred by curator [TRRUST]; PMID 29087512, 21656745
- LATS2 (large tumor suppressor kinase 2): chromatin immunoprecipitation assay, electrophoretic mobility shift assay, inferred by curator [GTRD, HTRI, ReMap, TRRUST]; PMID 29126285, 20335167, 27924024, 29087512, 22900683
- SERPINB2 (serpin family B member 2): inferred by curator [TRRUST]; PMID 29087512, 12578825
- VEGFA (vascular endothelial growth factor A): chromatin immunoprecipitation assay, inferred by curator [ReMap, TRRUST]; PMID 21507959, 29087512, 29126285, 21656745

Transcription factor: ZFP36 (ZFP36 zinc finger CCCH-type)
